Transcription factor: TFAP4 (transcription factor AP-4)
Species: Homo sapiens
Database: ChEA3, Enrichr query co-occurrence library
Content: the 300 genes that most often appear with the factor in gene lists submitted for enrichment analysis

Co-occurring genes (298):
MYC, BHLHE40, HOOK2, POLR1B, NCOA3, AURKB, EGR1, LRIG1, MCM7, RRM2, MCM3, HMGA1, CDCA7, FANCA, CDT1, UHRF1, POLR1G, JUN, LMNB1, CCND1, GDF15, PKN1, FOS, DDR2, E2F2,
MYBL2, DDIT4, TCF7L1, JUNB, MCM5, CELSR1, UNG, PLK1, MYB, CDC20, MCM6, DTL, FASN, SLC7A5, SLC19A1, CHEK2, LONP1, DUSP6, EIF4EBP1, PPRC1, RRS1, CDKN1A, PDPK1, MKI67, MTHFD1L,
PXDN, RCC1, GADD45B, HHAT, H2AX, SLC1A5, CHAF1A, TGIF1, PTMA, PRIM1, MCM4, ZFP36L2, ID3, NR4A1, GATD3, KLF4, E2F1, CEBPB, TRAF3, MYBBP1A, TOP2A, NOLC1, CDC6, CDK1, DNPEP,
PKMYT1, CCNA2, TFRC, SRMS, ATF3, ZFP36L1, IER2, BUB1B, TCOF1, CDC25A, UCK2, FOXM1, MRPS12, STC2, BEND3, CCDC86, ID1, HOOK1, IRF2BP2, TMPO, BIRC5, ACOD1, DUSP12, UBE2C, RCC2,
E2F8, DHRS3, HSPB1, ARID5B, DDX21, SREBF1, NFIA, FOSL2, SLC29A1, CTDSP2, ATAD2, RRP12, FOXO3, BRCA1, TK1, SOX4, MAFF, EZH2, SLC2A1, CDK6, TRIM28, MLF2, GC, IFRD2, ETV4,
NASP, EXO1, RARA, PFAS, ELOVL6, STMN1, GTPBP4, IRS2, KHSRP, TRIB3, KCTD15, HMOX1, ETV5, NFIC, PA2G4, NPM1, PFKFB3, TXNIP, CTPS1, MNT, RRP1B, MCM10, HMGB2, KIF2C, CENPF,
SLC25A15, CDCA5, LMNB2, KLF16, SLC7A1, CHAF1B, SMAD7, MTHFD2, GNPDA1, FKBP5, GINS2, KIF11, ITM2C, DKC1, MRPS7, ID2, MXI1, PRMT1, IMPDH2, DUSP5, CHEK1, NR1D1, KLF6, PTP4A3, TPX2,
PHGDH, PITRM1, PATZ1, HELLS, NFIX, NUCLEOLIN, CDCA8, NOP2, PUS1, PCNA, VSIG2, MELTF, POLD1, NOP56, ANP32B, SMAD3, CDCA7L, ETF1, ILF3, MRTFA, MARCKSL1, JADE2, SERPINB8, CITED2, FADS1,
ABCB1, FSCN1, MAZ, PIM3, GPATCH4, LRP8, DNMT1, DPYSL2, NLE1, SMIM29, PPARGC1B, DUT, EGR2, RXRA, CHTF18, MTHFD1, CKS2, EFNA2, TIMELESS, SINHCAF, NOP16, CDC45, PRNP, KLF10, JAG1,
MT2A, POPDC1, SOAT2, PLPPR3, AURKA, WEE1, VEGFA, WDR43, SLC25A21, FKBP4, FBL, PPIF, RARG, HNRNPA1, BCL6, SOX12, LMNA, DUSP4, MKNK2, CCNB1, CENPM, PSAT1, NCOR2, CDC25B, JUND,
LYAR, CBX2, HDGF, KIF23, WDHD1, PHF19, CISD2, PPAN, FOSB, E2F7, WDR74, PTBP1, SHMT2, BTG2, GSE1, UBE2T, ANLN, TRIP13, NDRG1, ENO1, ETS1, AJUBA, FOSL1, KLF9, BCL3,
NUF2, IER3, ZBTB7B, CHD6, NR5A1, UBTF, FBXO32, NPM3, ECT2, MRTO4, TMEM201, PKM, HSPD1, RAD51, TACC3, THBS1, ASNS, TMEM97, CIRBP, NOL6, KIF22, RRP9, SLC1A4
